decreased vegetative cell population growth (part 2 of 4)
Schizosaccharomyces pombe, PomBase single-locus phenotype annotations

A cell population phenotype in which the growth of a population of cells is decreased relative to normal in the vegetative growth phase of the life cycle. Decreased growth may reflect a reduced growth rate (i.e. slower growth), growth that occurs to a lesser extent than normal, or both.

Identifier: FYPO:0001355
Synonyms: reduced vegetative cell population growth
Parent terms: is a decreased cell population growth; is a abnormal vegetative cell population growth; is a viable vegetative cell population
Child terms with annotated genes: decreased cell population growth at low temperature (463); decreased cell population growth at high temperature (430); decreased cell population growth on ammonia nitrogen source (15); decreased cell population growth on proline nitrogen source (499); decreased cell population growth on galactose carbon source (453); decreased cell population growth on glycerol/ethanol carbon source (27); decreased cell population growth on glycerol carbon source (688); decreased cell population growth on raffinose carbon source (2); decreased cell population growth on sucrose carbon source (409); decreased cell population growth on trehalose carbon source (1); decreased cell population growth on glucose carbon source (265); abolished vegetative cell population growth (217); decreased cell population growth on gluconate carbon source (15); decreased cell population growth on maltose carbon source (397); decreased anaerobic cell population growth (8); decreased cell population growth during glucose starvation (581); decreased cell population growth on non-fermentable carbon source (1); decreased vegetative cell population growth during phosphate starvation (1); progressively decreasing vegetative cell population growth rate (1); progressively decreasing vegetative cell population growth rate followed by return to normal growth rate (1); decreased cell population growth on serine nitrogen source (541); decreased cell population growth on phenylalanine nitrogen source (12); decreased cell population growth on leucine nitrogen source (1); decreased cell population growth on alanine nitrogen source (1); decreased vegetative cell population growth on low glucose (70); decreased cell population growth on arginine nitrogen source (17); decreased cell population growth on cysteine nitrogen source (4); decreased cell population growth on isoleucine nitrogen source (9); decreased cell population growth on methionine nitrogen source (3); decreased cell population growth on glutamate nitrogen source (557); decreased cell population growth on lysine nitrogen source (525); decreased cell population growth on fructose carbon source (134); decreased cell population growth on ethanol carbon source (334); decreased cell population growth on lysine and proline nitrogen source (898); decreased cell population growth on lysine and serine nitrogen source (555); decreased cell population growth on xylose carbon source (348); decreased cell population growth on mannitol carbon source (424); decreased cell population growth on glycerol and galactose carbon source (273); decreased vegetative cell population growth after short incubation in hydroxyurea (3)
Further genes annotated only to more specific terms: 1732

Genes whose perturbation gives this phenotype, continued:
- nvj2: nvj2delta (deletion, cell growth assay) PMID:37787768
- vps24: vps24delta (deletion, cell growth assay) PMID:27053105
- ndi1: ndi1delta (deletion, cell growth assay) PMID:37164017
- met11: met11delta (deletion, cell growth assay) PMID:18665268
- SPOM_SPBC21H7.03C: SPBC21H7.03cdelta (deletion, cell growth assay) PMID:37787768
- rpl3202 (60S ribosomal protein eL32): rpl3202delta (deletion, cell growth assay) PMID:34984977; rpl3202delta (deletion, cell growth assay) PMID:37787768
- gid4: gid4delta (deletion, cell growth assay) PMID:37787768
- mug37: mug37delta (deletion, cell growth assay) PMID:37787768
- thf1: thf1delta (deletion, cell growth assay) PMID:25552606
- SPOM_SPCC417.09C: sdr1+ (wild_type, Overexpression, cell growth assay) PMID:39105351
- trm61: trm61delta (deletion, cell growth assay) PMID:18665268; trm61delta (deletion, cell growth assay) PMID:37787768
- tim11: tim11delta (deletion, cell growth assay) PMID:37787768
- rps1101: rps1101delta (deletion, cell growth assay) PMID:37787768
- mcm7: mcm7-98 (nucleotide_mutation, Not assayed or wild type, cell growth assay) PMID:11606526
- pet127: pet127delta (deletion, cell growth assay) PMID:37787768
- spk1: spk1delta (deletion, cell growth assay) PMID:15821139
- cbp1: cbp1delta (deletion, microscopy) PMID:25651869; cbp1delta (deletion, cell growth assay) PMID:37787768; cbp1delta (deletion, cell growth assay) PMID:9024682; 2 more
- rec8: rec8-Met-Cter (partial_amino_acid_deletion, Not assayed or wild type, cell growth assay) PMID:23348717
- psg2: psg2delta (deletion, cell growth assay) PMID:37787768
- sdh2: sdh2delta (deletion, cell growth assay) PMID:37787768
- ada2: ada2delta (deletion, cell growth assay) PMID:37787768; ada2delta (deletion, cell growth assay) PMID:25669599
- bub1: bub1delta (deletion, cell growth assay) PMID:22660415
- ado1: ado1delta (deletion, cell growth assay) PMID:18665268
- cho2: cho2delta (deletion, cell growth assay) PMID:37787768
- mrh5: mrh5delta (deletion, cell growth assay) PMID:37787768; mrh5delta (deletion, cell growth assay) PMID:18665268
- erh1: erh1-I11R,L13R (amino_acid_mutation, Not assayed or wild type, cell growth assay) PMID:31974447; erh1delta (deletion, cell growth assay) PMID:25552606; erh1delta (deletion, cell growth assay) PMID:31974447
- ccr4 (CCR4-Not complex subunit Ccr4): ccr4delta (deletion, cell growth assay) PMID:23861937
- pom152 (nucleoporin, transmembrane ring glycoprotein subunit Pom152): pom152delta (deletion, cell growth assay) PMID:33109728
- scd2: scd2delta (deletion, cell growth assay) PMID:37787768
- etd1: etd1delta (deletion, cell growth assay) PMID:20876564
- mug135: tdk1-2L (amino_acid_insertion, Not assayed or wild type, cell growth assay) PMID:39485795; CCtet-linker-NLS-tdk1C (fusion_or_chimera, Not assayed or wild type, cell growth assay) PMID:39485800; tdk1-3L (amino_acid_insertion, Not assayed or wild type, cell growth assay) PMID:39485795; 2 more
- pop1: pop1delta (deletion, cell growth assay) PMID:25552606
- pho7: pho7-R326A-TAP (amino_acid_mutation, Not assayed or wild type, cell growth assay) PMID:30212894; pho7-R306A-TAP (amino_acid_mutation, Not assayed or wild type, cell growth assay) PMID:30212894; pho7-K300A-TAP (amino_acid_mutation, Not assayed or wild type, cell growth assay) PMID:30212894
- cox13: cox13delta (deletion, cell growth assay) PMID:37787768
- rav1: rav1delta (deletion, cell growth assay) PMID:37787768
- san1: san1delta (deletion, cell growth assay) PMID:37787768
- rpl2002: rpl2002delta (deletion, cell growth assay) PMID:37787768
- rpl1101: rpl1101delta (deletion, cell growth assay) PMID:37787768
- SPOM_SPAC186.07C: SPAC186.07cdelta (deletion, cell growth assay) PMID:37787768
- ppb1: ppb1delta (deletion, cell growth assay) PMID:15657058; ppb1delta (deletion, cell growth assay) PMID:41203586; ppb1::ura4+ (disruption, Null, cell growth assay) PMID:7983142
- rpp103: rpp103delta (deletion, cell growth assay) PMID:37787768
- coq9: coq9delta (deletion, cell growth assay) PMID:25552606
- ptc2: ptc2delta (deletion, cell growth assay) PMID:37787768
- raf1 (CLRC ubiquitin ligase complex WD repeat subunit Raf1/Dos1): raf1-F626A,F629A (amino_acid_mutation, Not assayed or wild type, cell growth assay) PMID:24449894; raf1-I491A,N492A (amino_acid_mutation, Not assayed or wild type, cell growth assay) PMID:24449894; raf1-deltaLIII (partial_amino_acid_deletion, Not assayed or wild type, cell growth assay) PMID:24449894; 15 more
- cmc2: cmc1delta (deletion, cell growth assay) PMID:37787768; cmc1delta (deletion, cell growth assay) PMID:25552606
- arp9: arp9-127 (partial_amino_acid_deletion, Endogenous, cell growth assay) PMID:24362309
- gga22: gga22delta (deletion, cell growth assay) PMID:25552606; gga22delta (deletion, microscopy) PMID:25651869
- spc1: spc1delta (deletion, cell growth assay) PMID:37787768
- SPOM_SPBC1703.13C: mir1delta (deletion, cell growth assay) PMID:37787768
- tpp1: tpp1delta (deletion, cell growth assay) PMID:34984977; tpp1delta (deletion, cell growth assay) PMID:37787768
- mkh1: mkh1delta (deletion, cell growth assay) PMID:15821139; mkh1+ (wild_type, Overexpression, cell growth assay) PMID:11453249
- rpb4: rpb4+ (wild_type, Knockdown, cell growth assay) PMID:30862564
- ada1 (adenosine deaminase Ada1): ada1delta (deletion, cell growth assay) PMID:37787768; ada1delta (deletion, microscopy) PMID:25651869
- fmc1: fmc1delta (deletion, cell growth assay) PMID:37787768
- alg9 (mannosyltransferase complex subunit Alg9): alg9delta (deletion, cell growth assay) PMID:37787768
- iml1: iml1delta (deletion, cell growth assay) PMID:33534698
- etf2: etf2delta (deletion, cell growth assay) PMID:37787768
- sec3: sec3delta (deletion, cell growth assay) PMID:22768263
- tos4: tos4delta (deletion, cell growth assay) PMID:37787768
- nup189: nup189n-GFP (fusion_or_chimera, Not assayed or wild type, cell growth assay) PMID:24637836
- leu1: leu1delta (deletion, cell growth assay) PMID:37787768
- hus5 (small ubiquitin-like modifier-conjugating enzyme Hus5): hus5delta (deletion, cell growth assay) PMID:37787768
- sco1: sco1delta (deletion, cell growth assay) PMID:18665268
- elp1: elp1delta (deletion, cell growth assay) PMID:18665268; elp1delta (deletion, microscopy) PMID:25651869
- pdc2: pdc2delta (deletion, cell growth assay) PMID:37787768; pdc2delta (deletion, cell growth assay) PMID:25669599
- mtf2: mtf2delta (deletion, cell growth assay) PMID:37787768
- mss116: mss116delta (deletion, cell growth assay) PMID:37787768
- uap2: uap2-DAmP (fusion_or_chimera, Overexpression, cell growth assay) PMID:28446597
- gls1: gls1delta (deletion, cell growth assay) PMID:30389790
- sea4: sea4delta (deletion, cell growth assay) PMID:37787768
- fcp1: fcp1+ (wild_type, Overexpression, cell growth assay) PMID:11839823
- cox12: cox12delta (deletion, cell growth assay) PMID:37787768; cox12delta (deletion, cell growth assay) PMID:25552606
- pap1: pap1delta (deletion, cell growth assay) PMID:18665268
- pnk1: pnk1delta (deletion, cell growth assay) PMID:37787768
- SPOM_SPCC1259.16 (uncharacterized protein): SPCC1259.16delta (deletion, cell growth assay) PMID:37787768; SPCC1259.16delta (deletion, cell growth assay) PMID:25552606
- cdc6: cdc6-ts3 (amino_acid_mutation, Not assayed or wild type, cell growth assay) PMID:9348105; cdc6-ts3 (amino_acid_mutation, Not assayed or wild type, cell growth assay) PMID:9154809; cdc6-23 (amino_acid_mutation, Not assayed or wild type, cell growth assay) PMID:28481910; 1 more
- ppn1: ppn1delta (deletion, cell growth assay) PMID:37787768
- rad26: rad26delta (deletion, cell growth assay) PMID:37787768
- qcr9: qcr9delta (deletion, cell growth assay) PMID:37787768
- cwf14: cwf14delta (deletion, microscopy) PMID:25651869; cwf14-1 (disruption, Not assayed or wild type, microscopy) PMID:41227381
- SPOM_SPAC3H1.08C: SPAC3H1.08cdelta (deletion, cell growth assay) PMID:34984977
- med6: med6delta (deletion, cell growth assay) PMID:37787768; med6delta (deletion, cell growth assay) PMID:25552606
- eap1: eap1delta (deletion, cell growth assay) PMID:37787768
- pst2: pst2delta (deletion, cell growth assay) PMID:33511417
- rad2: rad2delta (deletion, cell growth assay) PMID:37787768
- nab3 (poly(A)-binding protein Nab3): nab3delta (deletion, cell growth assay) PMID:18665268
- svf1: svf1delta (deletion, cell growth assay) PMID:37787768
- php2 (CCAAT-binding factor complex subunit Php2): php2delta (deletion, cell growth assay) PMID:34984977
- sgf11: sgf11delta (deletion, cell growth assay) PMID:37787768
- wis1: wis1delta (deletion, cell growth assay) PMID:15821139
- cmk2: cmk2delta (deletion, cell growth assay) PMID:15821139
- reb1: reb1delta (deletion, cell growth assay) PMID:34984977; reb1delta (deletion, cell growth assay) PMID:37787768
- nup184: nup184-GFP (fusion_or_chimera, Not assayed or wild type, cell growth assay) PMID:24637836
- cbs2: cbs2delta (deletion, cell growth assay) PMID:37787768
- orc5: orc5-H37 (amino_acid_mutation, Not assayed or wild type, cell growth assay) PMID:18414064; orc5-H19 (amino_acid_mutation, Not assayed or wild type, cell growth assay) PMID:18414064
- rst2: rst2-M3 (amino_acid_mutation, Not assayed or wild type, cell growth assay) PMID:11739717; rst2delta (deletion, cell growth assay) PMID:34984977
- rga1: rga1+ (wild_type, Overexpression, cell growth assay) PMID:11737264; rga1delta (deletion, cell growth assay) PMID:11737264; rga1-C (partial_amino_acid_deletion, Overexpression, cell growth assay) PMID:11737264; 4 more
- ubp5: ubp5delta (deletion, microscopy) PMID:25651869; ubp5delta (deletion, cell growth assay) PMID:26412298
- png2: png2delta (deletion, cell growth assay) PMID:37787768
- cdc48: cdc48-1 (unknown, Not assayed or wild type, cell growth assay) PMID:22730331
- arc5: arc5-R4E (amino_acid_mutation, Not assayed or wild type, cell growth assay) PMID:18640983; arc5deltaN (partial_amino_acid_deletion, Not assayed or wild type, cell growth assay) PMID:18640983
- cdc3: cdc3-124 (amino_acid_mutation, Not assayed or wild type, cell growth assay) PMID:15743909
- syb1: syb1-C98R (amino_acid_mutation, Knockdown, microscopy) PMID:23709180
- cox19: cox19delta (deletion, cell growth assay) PMID:18665268; cox19delta (deletion, cell growth assay) PMID:37787768
- rpb7: rpb7+ (wild_type, Knockdown, cell growth assay) PMID:30862564
- bqt4: bqt4-IDR(364-413) (other, Overexpression, cell growth assay) PMID:38825008
- mtl16: mtl16delta (deletion, cell growth assay) PMID:23173672; mtl16delta (deletion, cell growth assay) PMID:37787768
- rrp6: rrp6delta (deletion, cell growth assay) PMID:20129053
- erp2: erp2delta (deletion, cell growth assay) PMID:37787768
- ctp1: ctp1-5A (amino_acid_mutation, Not assayed or wild type, cell growth assay) PMID:19804755; ctp1-deltaN60 (partial_amino_acid_deletion, Not assayed or wild type, cell growth assay) PMID:25580577; ctp1-SxxS (amino_acid_mutation, Not assayed or wild type, cell growth assay) PMID:17936710; 8 more
- cum1 (protein cum1): cum1delta (deletion, cell growth assay) PMID:37787768
- his5: his5delta (deletion, cell growth assay) PMID:37787768
- osh41: osh41delta (deletion, microscopy) PMID:25651869
- SPOM_SPNCRNA.1234: SPNCRNA.1234delta (deletion, cell growth assay) PMID:34984977
- rga2: rga2+ (wild_type, Overexpression, cell growth assay) PMID:11737264
- mbx1: mbx1delta (deletion, cell growth assay) PMID:37787768
- npp106 (nucleoporin Npp106): npp106delta (deletion, cell growth assay) PMID:37787768
- cph2: cph2-174 (amino_acid_mutation, Endogenous, cell growth assay) PMID:24362309
- pex14: pex14delta (deletion, cell growth assay) PMID:37787768
- saf5: saf5+ (wild_type, Overexpression, cell growth assay) PMID:27388936
- eme1: eme1delta (deletion, cell growth assay) PMID:27304859; eme1delta (deletion, cell growth assay) PMID:29898918
- elp3: elp3delta (deletion, cell growth assay) PMID:34984977
- thi1: thi1delta (deletion, cell growth assay) PMID:25552606; thi1delta (deletion, cell growth assay) PMID:37787768
- tom70: tom70delta (deletion, cell growth assay) PMID:18665268
- cox20: cox20delta (deletion, cell growth assay) PMID:37787768; cox20delta (deletion, cell growth assay) PMID:25552606
- mid1: mid1delta (deletion, cell growth assay) PMID:37787768; mid1-deltaF (unknown, Not assayed or wild type, cell growth assay) PMID:11294907; mid1-deltaF (unknown, Not assayed or wild type, cell growth assay) PMID:15743909
- gsf1: gsf1delta (deletion, cell growth assay) PMID:37787768
- nst1: nst1delta (deletion, cell growth assay) PMID:37787768
- rsc1 (RSC complex bromodomain subunit Rsc1): rsc1delta (deletion, cell growth assay) PMID:37787768; rsc1delta (deletion, cell growth assay) PMID:27053105
- uga1 (4-aminobutyrate transaminase): uga1delta (deletion, cell growth assay) PMID:37787768
- mek1: mek1delta (deletion, cell growth assay) PMID:18665268
- coq10: coq10delta (deletion, cell growth assay) PMID:18665268
- tif308: tif308delta (deletion, cell growth assay) PMID:34984977; tif308delta (deletion, cell growth assay) PMID:27053105
- swr1: swr1delta (deletion, cell growth assay) PMID:28446597
- pxl1: pxl1delta (deletion, cell growth assay) PMID:27053105
- tel2: tel2+ (wild_type, Knockdown, cell growth assay) PMID:34686329; tel2-AID (fusion_or_chimera, Knockdown, cell growth assay) PMID:31748520; tel2-AID (fusion_or_chimera, Not assayed or wild type, cell growth assay) PMID:34686329
- php5: php5delta (deletion, cell growth assay) PMID:34984977; php5delta (deletion, microscopy) PMID:25651869
- deg1: deg1delta (deletion, microscopy) PMID:25651869; deg1delta (deletion, cell growth assay) PMID:37787768
- sid4: sid4-SA1 (amino_acid_mutation, Not assayed or wild type, cell growth assay) PMID:20805322
- rud3: rud3delta (deletion, cell growth assay) PMID:37787768
- pyp1: pyp1delta (deletion, cell growth assay) PMID:34984977
- pfd5: pfd5delta (deletion, cell growth assay) PMID:37787768
- plb1: plb1delta (deletion, cell growth assay) PMID:34984977
- mrpl39: mrpl39delta (deletion, cell growth assay) PMID:34984977; mrpl39delta (deletion, cell growth assay) PMID:37787768
- coq5: coq5delta (deletion, cell growth assay) PMID:18665268
- ppr2: ppr2delta (deletion, cell growth assay) PMID:37787768; ppr2delta (deletion, cell growth assay) PMID:18665268
- coq8: coq8delta (deletion, microscopy) PMID:25651869
- moe1: moe1delta (deletion, microscopy) PMID:25651869
- gdt1: gdt1delta (deletion, cell growth assay) PMID:42742843
- rbd4: rbd4delta (deletion, cell growth assay) PMID:25552606; rbd4delta (deletion, cell growth assay) PMID:37787768
- hob1: hob1+ (wild_type, Overexpression, cell growth assay) PMID:15615784
- trx2 (thioredoxin Trx2): trx2delta (deletion, cell growth assay) PMID:27053105
- mhf1: mhf1delta (deletion, cell growth assay) PMID:25669599
- ceg1: pce1-R157E-G276R (amino_acid_mutation, Not assayed or wild type, cell growth assay) PMID:24939935; pce1-R157A-G276R (amino_acid_mutation, Not assayed or wild type, cell growth assay) PMID:24939935; pce1-G164A (amino_acid_mutation, Not assayed or wild type, cell growth assay) PMID:24939935; 2 more
- ksp1: ksp1delta (deletion, cell growth assay) PMID:37787768
- apm1: apm1delta (deletion, cell growth assay) PMID:27974503; apm1delta (deletion, cell growth assay) PMID:24454826
- coq7: coq7delta (deletion, microscopy) PMID:25651869; coq7delta (deletion, cell growth assay) PMID:25669599
- spc19: spc19delta (deletion, cell growth assay) PMID:37787768; spc19delta (deletion, cell growth assay) PMID:25669599
- dad2: hos2-M10 (partial_amino_acid_deletion, Not assayed or wild type, cell growth assay) PMID:9748434; dad2delta (deletion, cell growth assay) PMID:34984977
- gbs1: gbs1delta (deletion, cell growth assay) PMID:25552606
- arg41: arg41delta (deletion, cell growth assay) PMID:18665268
- dsc4: dsc4delta (deletion, cell growth assay) PMID:37787768
- zuo1: zuo1delta (deletion, cell growth assay) PMID:32735772
- rga3 (Rho-type GTPase-activating protein Rga3): rga3+ (wild_type, Overexpression, cell growth assay) PMID:11737264
- ppr1: ppr1delta (deletion, cell growth assay) PMID:37787768
- myo2: myo2-E1 (amino_acid_mutation, Not assayed or wild type, cell growth assay) PMID:11294907; myo2-E1 (amino_acid_mutation, Not assayed or wild type, cell growth assay) PMID:31116668; myo2-E1 (amino_acid_mutation, Not assayed or wild type, cell growth assay) PMID:15743909; 2 more
- ppr6: ppr6delta (deletion, cell growth assay) PMID:27053105
- pin1: pin1delta (deletion, cell growth assay) PMID:25552606
- vps45: vps45delta (deletion, microscopy) PMID:25651869
- SPOM_SPAP27G11.14C: SPAP27G11.14cdelta (deletion, cell growth assay) PMID:37787768
- cdc8: cdc8-27 (amino_acid_mutation, Not assayed or wild type, microscopy) PMID:20110347; cdc8-27 (amino_acid_mutation, Not assayed or wild type, cell growth assay) PMID:15743909
- sim3: sim3delta (deletion, cell growth assay) PMID:37787768; sim3delta (deletion, microscopy) PMID:25651869; sim3delta (deletion, cell growth assay) PMID:18158900; 2 more
- trz2: trz2+ (wild_type, Overexpression, cell growth assay) PMID:23928301; trz2-1 (amino_acid_mutation, Not assayed or wild type, cell growth assay) PMID:23928301
- rbm10: rbm10+ (wild_type, Overexpression, cell growth assay) PMID:33468217
- cfr1: cfr1delta (deletion, cell growth assay) PMID:27974503
- cox9: cox9delta (deletion, cell growth assay) PMID:25552606; cox9delta (deletion, cell growth assay) PMID:37787768
- acb1 (acyl-coenzyme A binding protein): acb1delta (deletion, cell growth assay) PMID:37787768; acb1delta (deletion, cell growth assay) PMID:35658118
- cyr1: cyr1delta (deletion, cell growth assay) PMID:25552606
- hfi1 (SAGA complex subunit Hfi1/Ada1): hfi1delta (deletion, cell growth assay) PMID:21642955
- pku80 (Ku domain protein Pku80): pku80delta (deletion, cell growth assay) PMID:37787768
- cnb1 (calcineurin regulatory subunit B): cnb1delta (deletion, cell growth assay) PMID:15657058; cnb1delta (deletion, cell growth assay) PMID:27053105
- mae2: mae2delta (deletion, microscopy) PMID:25651869
- fal1: fal1delta (deletion, cell growth assay) PMID:27365210
- cek1: cek1delta (deletion, cell growth assay) PMID:15821139
- sdh8: sdh8delta (deletion, cell growth assay) PMID:37787768
- top2: top2-250(cs) (unknown, Not assayed or wild type, cell growth assay) PMID:3040264
- rps2302: rps2302delta (deletion, cell growth assay) PMID:37787768
- php3: php3delta (deletion, cell growth assay) PMID:34984977
- cgr1: cgr1delta (deletion, cell growth assay) PMID:40185772
- amk2 (serine/threonine protein kinase AMPK (beta) regulatory subunit Amk2): amk2delta (deletion, cell growth assay) PMID:37787768
- vps36: vps36delta (deletion, cell growth assay) PMID:27053105
- pdb1: agg1-45 (unknown, cell growth assay) PMID:7851743; agg1-36 (unknown, cell growth assay) PMID:7851743; pdb1delta (deletion, cell growth assay) PMID:34984977; 1 more
- pgr1: pgr1delta (deletion, cell growth assay) PMID:28640807
- spo9 (ER farnesyl pyrophosphate synthetase Erg20): spo9delta (deletion, cell growth assay) PMID:27053105
- coa5: coa5delta (deletion, cell growth assay) PMID:37787768
- prz1: prz1delta (deletion, cell growth assay) PMID:37787768
- dbl2: dbl2delta (deletion, cell growth assay) PMID:37787768
- ask1: ask1delta (deletion, cell growth assay) PMID:37787768
- cbf12: cbf12+ (wild_type, Overexpression, cell growth assay) PMID:19101542; cbf12+ (wild_type, Overexpression, cell growth assay) PMID:23236291
- rnh1: rnh1delta (deletion, cell growth assay) PMID:42231506
- sst2: sst2delta (deletion, cell growth assay) PMID:37787768
- fab1: fab1delta (deletion, cell growth assay) PMID:25552606
- for3: for3delta (deletion, cell growth assay) PMID:15184402
- cdc27: cdc27(1-362) (partial_amino_acid_deletion, Overexpression, cell growth assay) PMID:10698951; cdc27-FF368AA (amino_acid_mutation, Overexpression, cell growth assay) PMID:10698951
- pdf1: pdf1-H497A (amino_acid_mutation, Not assayed or wild type, cell growth assay) PMID:15075260; pdf1delta(373-602) (partial_amino_acid_deletion, Not assayed or wild type, cell growth assay) PMID:15075260; pdf1-K321* (partial_amino_acid_deletion, Not assayed or wild type, cell growth assay) PMID:15075260
- gtr1 (Gtr1/RagA G protein Gtr1): gtr1delta (deletion, cell growth assay) PMID:37787768; gtr1delta (deletion, cell growth assay) PMID:26689777; gtr1delta (deletion, cell growth assay) PMID:39010328
- gpd1: gpd1delta (deletion, cell growth assay) PMID:37787768
- snf21: snf21-129 (amino_acid_mutation, Endogenous, cell growth assay) PMID:24362309
- pex1: pex1delta (deletion, cell growth assay) PMID:37787768
- pmr1: pmr1delta (deletion, cell growth assay) PMID:42742843
- SPOM_SPAC694.02: SPAC694.02delta (deletion, cell growth assay) PMID:34984977
- cox18: cox18delta (deletion, cell growth assay) PMID:37787768; cox18delta (deletion, cell growth assay) PMID:27168121
- yip11: yip11+ (wild_type, Overexpression, cell growth assay) PMID:26098872
- imt3: imt3delta (deletion, cell growth assay) PMID:37787768
- swi1: swi1delta (deletion, cell growth assay) PMID:23349636
- zrt1: zrt1delta (deletion, cell growth assay) PMID:25552606
- elp5: elp5delta (deletion, cell growth assay) PMID:37787768
- hsf1: hsf1+ (wild_type, Overexpression, cell growth assay) PMID:24146635
- rpp203: rpp203delta (deletion, cell growth assay) PMID:37787768
- rps401: rps401delta (deletion, cell growth assay) PMID:37787768
- med13: med13delta (deletion, cell growth assay) PMID:37787768
- krp1: krp1+ (wild_type, Overexpression, cell growth assay) PMID:7813430
- pex12: pex12delta (deletion, cell growth assay) PMID:37787768
- spt7: spt7delta (deletion, cell growth assay) PMID:21642955
- vps15 (serine/threonine protein kinase Vps15): vps15delta (deletion, cell growth assay) PMID:15821139; vps15delta (deletion, cell growth assay) PMID:25552606
- fim1: fim1delta (deletion, cell growth assay) PMID:37787768; fim1delta (deletion, cell growth assay) PMID:11294907; fim1delta (deletion, cell growth assay) PMID:15743909; 1 more
- nbs1: nbs1-R27A (amino_acid_mutation, Not assayed or wild type, cell growth assay) PMID:19804756; nbs1-delta-FHA (partial_amino_acid_deletion, Knockdown, cell growth assay) PMID:19804755; nbs1delta (deletion, cell growth assay) PMID:37787768; 6 more
- dri1: dri1delta (deletion, cell growth assay) PMID:34984977; dri1+ (wild_type, Overexpression, cell growth assay) PMID:33693625
- bdf1: bdf1delta (deletion, cell growth assay) PMID:39485795
- uri1: uri1delta (deletion, cell growth assay) PMID:23861937
- clr4 (histone lysine H3-K9 methyltransferase (Suv39) Clr4): clr4delta (deletion, cell growth assay) PMID:37787768
- dad5: dad5delta (deletion, cell growth assay) PMID:25669599
- SPOM_SPBC19G7.18C: mrx17delta (deletion, cell growth assay) PMID:37787768
- hem3: hem3delta (deletion, cell growth assay) PMID:37787768
- abp2: abp2delta (deletion, cell growth assay) PMID:37787768
- ltv1: ltv1delta (deletion, cell growth assay) PMID:37787768
- mot2: mot2delta (deletion, cell growth assay) PMID:28841135
- SPOM_SPCC777.02: SPCC777.02delta (deletion, cell growth assay) PMID:37787768
- miy1: miy1delta (deletion, cell growth assay) PMID:37787768
- pxd1: pxd1(227-351) (partial_amino_acid_deletion, Overexpression, cell growth assay) PMID:25203555
- coa3: coa3delta (deletion, cell growth assay) PMID:25552606
- ker1: ker1delta (deletion, cell growth assay) PMID:37787768
- tac1: tac1delta (deletion, cell growth assay) PMID:37787768
- ser1: ser1delta (deletion, cell growth assay) PMID:25552606
- cdc45 (DNA replication pre-initiation complex subunit Cdc45): cdc45-3E (amino_acid_mutation, Not assayed or wild type, cell growth assay) PMID:34108240; sna41-928 (unknown, Not assayed or wild type, cell growth assay) PMID:15194812
